AGTRAP (Homo sapiens): relations recorded in curated interaction databases

AGTRAP interacts with ACSF2 (IntAct/BioGRID) [PMID 25416956, 31515488]; AGTR1 (BioGRID/HPRD) [PMID 11733189]; AGTR2 (BioGRID) [PMID 11733189]; ALDH18A1 (IntAct/BioGRID) [PMID 25416956]; ANKS6 (IntAct/BioGRID) [PMID 32296183]; AP3M1 (IntAct/BioGRID) [PMID 25416956, 32296183]; APOA4 (IntAct/BioGRID) [PMID 32296183]; AQP6 (IntAct/BioGRID) [PMID 32296183]; ARAF (IntAct/BioGRID) [PMID 25416956]; ARFIP2 (IntAct/BioGRID) [PMID 21516116, 25416956, 32296183]; ARHGAP1 (IntAct/BioGRID) [PMID 21516116]; ATP5F1E (IntAct/BioGRID) [PMID 32296183]; BCL2L13 (IntAct/BioGRID) [PMID 32296183]; BPIFA2 (IntAct/BioGRID) [PMID 25416956, 32296183]; CAPNS1 (IntAct/BioGRID) [PMID 25416956]; CCDC70 (IntAct/BioGRID) [PMID 32296183]; CCNF (BioGRID) [PMID 36114006]; CD160 (IntAct/BioGRID) [PMID 25416956]; CD79A (IntAct/BioGRID) [PMID 32296183]; CELA3A (IntAct/BioGRID) [PMID 32296183]; CFTR (IntAct) [PMID 36012204]; CHRNB1 (BioGRID) [PMID 33961781]; CIAO2A (BioGRID) [PMID 21516116]; COQ8A (IntAct/BioGRID) [PMID 25416956, 25910212, 31515488, 32296183]; CPLX1 (IntAct/BioGRID) [PMID 24722188].
AGTRAP interacts with CPLX4 (IntAct/BioGRID) [PMID 32296183]; CRCT1 (IntAct/BioGRID) [PMID 25416956]; CTBP1 (IntAct) [PMID 31041561]; CYB5D2 (IntAct/BioGRID) [PMID 28514442, 33961781]; CYB5R3 (IntAct/BioGRID) [PMID 32296183]; CYBC1 (IntAct/BioGRID) [PMID 32296183]; DDA1 (IntAct/BioGRID) [PMID 25416956]; DDX55 (IntAct/BioGRID) [PMID 25416956]; DGCR6 (BioGRID) [PMID 24722188]; DIABLO (IntAct/BioGRID) [PMID 26871637, 32296183]; DNAJC1 (IntAct/BioGRID) [PMID 32296183]; ECPAS (IntAct/BioGRID) [PMID 21516116, 25416956, 32296183]; ENPP6 (IntAct/BioGRID) [PMID 28514442, 33961781]; ERGIC3 (IntAct/BioGRID) [PMID 32296183]; ETFRF1 (IntAct/BioGRID) [PMID 32296183]; FAM114A1 (IntAct/BioGRID) [PMID 25416956]; FAM209A (IntAct/BioGRID) [PMID 32296183]; FARS2 (IntAct/BioGRID) [PMID 25416956, 32296183]; FASTKD3 (IntAct/BioGRID) [PMID 25416956]; FATE1 (IntAct/BioGRID) [PMID 25416956, 32296183]; FFAR2 (IntAct/BioGRID) [PMID 32296183]; FGA (BioGRID) [PMID 26871637]; FHIP1B (IntAct/BioGRID) [PMID 25416956]; FNDC9 (IntAct/BioGRID) [PMID 32296183]; GABARAPL2 (IntAct/BioGRID) [PMID 25416956].
AGTRAP interacts with GAD1 (IntAct/BioGRID) [PMID 25416956, 26871637, 32296183]; GAD2 (IntAct/BioGRID) [PMID 25416956, 32296183]; GDNF (IntAct/BioGRID) [PMID 25416956, 25910212]; GPR152 (IntAct/BioGRID) [PMID 32296183]; GPX8 (IntAct/BioGRID) [PMID 32296183]; GTF2H1 (IntAct/BioGRID) [PMID 32296183]; GTF3C1 (IntAct/BioGRID) [PMID 25416956]; H4C7 (IntAct/BioGRID) [PMID 25416956]; HARS2 (IntAct/BioGRID) [PMID 25416956]; HIBADH (IntAct/BioGRID) [PMID 32296183]; HMGB1 (IntAct/BioGRID) [PMID 25416956]; HSBP1L1 (IntAct/BioGRID) [PMID 32296183]; HSCB (IntAct/BioGRID) [PMID 25416956, 31515488]; HSD17B13 (IntAct/BioGRID) [PMID 32296183]; HSFX1 (IntAct/BioGRID) [PMID 32296183]; HSFX2 (IntAct/BioGRID) [PMID 32296183]; HSPA4 (IntAct/BioGRID) [PMID 25416956]; IL7R (IntAct/BioGRID) [PMID 32296183]; ISCU (IntAct/BioGRID) [PMID 25416956]; ITFG1 (BioGRID) [PMID 25437307]; KCNK5 (IntAct/BioGRID) [PMID 32296183]; KIR2DL3 (IntAct/BioGRID) [PMID 32296183]; KIR2DS2 (BioGRID) [PMID 32296183]; KIR3DL3 (IntAct/BioGRID) [PMID 32296183]; LAMP5 (BioGRID) [PMID 33961781].
AGTRAP interacts with LMNA (BioGRID) [PMID 24623722]; LMO2 (IntAct/BioGRID) [PMID 25416956]; LNX1 (IntAct/BioGRID) [PMID 25416956, 32296183]; LRRC4C (IntAct/BioGRID) [PMID 32296183]; LRRC59 (IntAct/BioGRID) [PMID 32296183]; MBLAC2 (IntAct/BioGRID) [PMID 28514442, 33961781]; MCEE (IntAct/BioGRID) [PMID 25416956, 25910212, 31515488, 32296183]; MGST3 (IntAct/BioGRID) [PMID 32296183]; MIEF1 (IntAct/BioGRID) [PMID 25416956, 32296183]; MIEF2 (IntAct/BioGRID) [PMID 25416956, 32296183]; MMD (IntAct/BioGRID) [PMID 32296183]; MRM1 (IntAct/BioGRID) [PMID 25416956, 32296183]; MRPL11 (IntAct/BioGRID) [PMID 32296183]; MRRF (IntAct/BioGRID) [PMID 32296183]; MTERF3 (IntAct/BioGRID) [PMID 25416956, 32296183]; MUTYH (IntAct/BioGRID) [PMID 25416956]; MYG1 (IntAct/BioGRID) [PMID 25416956, 31515488, 32296183]; NDRG4 (IntAct/BioGRID) [PMID 25416956, 26871637, 32296183]; NDUFAF3 (IntAct/BioGRID) [PMID 32296183]; NFU1 (IntAct/BioGRID) [PMID 25416956]; NFYB (IntAct/BioGRID) [PMID 25416956]; NKG7 (IntAct/BioGRID) [PMID 25416956, 32296183]; NPC1 (BioGRID) [PMID 33144569]; PAFAH2 (BioGRID) [PMID 33961781]; PBX3 (IntAct/BioGRID/HPRD) [PMID 16189514, 19060904, 25416956, 32296183].
AGTRAP interacts with PCTP (IntAct/BioGRID) [PMID 25416956]; PCYT1A (IntAct/BioGRID) [PMID 32296183]; PDHA1 (IntAct/BioGRID) [PMID 29128334]; PDHX (IntAct/BioGRID) [PMID 21516116, 25416956, 31515488]; PIMREG (IntAct/BioGRID) [PMID 25416956, 26871637]; PITPNC1 (IntAct/BioGRID/HPRD) [PMID 16189514, 19060904, 25416956, 32296183]; PMAIP1 (BioGRID) [PMID 32913203]; PNPO (IntAct/BioGRID) [PMID 25910212, 32296183]; POLDIP2 (IntAct/BioGRID) [PMID 32296183]; PPIF (IntAct/BioGRID) [PMID 32296183]; PRPF18 (IntAct/BioGRID) [PMID 32296183]; PTPN9 (IntAct/BioGRID) [PMID 21516116, 25416956, 31515488, 32296183]; RAB30 (IntAct/BioGRID) [PMID 32296183]; RACK1 (BioGRID/HPRD) [PMID 11733189]; RBFA (IntAct/BioGRID) [PMID 32296183]; RETREG3 (IntAct/BioGRID) [PMID 32296183]; RIGI (BioGRID) [PMID 32513696]; RMDN2 (IntAct/BioGRID) [PMID 25416956, 32296183]; RNF4 (BioGRID) [PMID 29180619]; RYBP (IntAct/BioGRID) [PMID 34316702]; S100B (IntAct/BioGRID) [PMID 26871637]; SCAND1 (IntAct/BioGRID) [PMID 32296183]; SENP2 (IntAct/BioGRID) [PMID 25416956, 32296183]; SH3GLB1 (IntAct/BioGRID) [PMID 32296183]; SLC18A1 (IntAct/BioGRID) [PMID 32296183].
AGTRAP interacts with SLC7A14 (IntAct/BioGRID) [PMID 32296183]; SMG9 (IntAct/BioGRID) [PMID 32296183]; SNX1 (IntAct/BioGRID) [PMID 25416956]; SPG21 (IntAct/BioGRID) [PMID 21516116, 25416956, 31515488, 32296183]; SSX3 (IntAct/BioGRID) [PMID 25416956]; SSX5 (IntAct/BioGRID) [PMID 25416956, 29892012, 31515488, 32296183]; STAG3L1 (BioGRID) [PMID 25416956]; STAR (IntAct/BioGRID) [PMID 32296183]; STARD4 (IntAct/BioGRID) [PMID 32296183]; STMN4 (IntAct/BioGRID) [PMID 32296183]; STX1A (IntAct/BioGRID) [PMID 32296183]; SUCLA2 (IntAct/BioGRID) [PMID 25416956, 26871637, 32296183]; SYT16 (IntAct/BioGRID) [PMID 25416956, 29892012, 31515488, 32296183]; TBRG4 (IntAct/BioGRID) [PMID 25416956, 32296183]; TCEA2 (IntAct/BioGRID) [PMID 32296183]; TCEANC2 (IntAct/BioGRID) [PMID 25416956]; TFAM (IntAct/BioGRID) [PMID 25416956, 32296183]; THAP4 (IntAct/BioGRID) [PMID 32296183]; TMEM106B (BioGRID) [PMID 35271311]; TMEM139 (IntAct/BioGRID) [PMID 32296183]; TMEM14B (IntAct/BioGRID) [PMID 21516116]; TMEM31 (BioGRID) [PMID 32296183]; TMEM47 (BioGRID) [PMID 33961781]; TMEM63A (BioGRID) [PMID 33961781]; TMPPE (IntAct/BioGRID) [PMID 32296183].
AGTRAP interacts with TNFRSF10C (BioGRID) [PMID 33961781]; TOP3B (BioGRID) [PMID 35748872]; TP53 (BioGRID) [PMID 32807901]; TPD52L3 (IntAct/BioGRID) [PMID 25416956]; TRIM14 (BioGRID) [PMID 29053956]; TRIM25 (BioGRID) [PMID 29117863]; TTPA (IntAct/BioGRID) [PMID 32296183]; TUBA1B (IntAct/BioGRID) [PMID 25416956]; TXN2 (IntAct/BioGRID) [PMID 25416956, 32296183]; UBE2I (IntAct/BioGRID) [PMID 21516116, 32296183]; YARS2 (IntAct/BioGRID) [PMID 32296183]; ZFYVE21 (IntAct/BioGRID) [PMID 25416956]; ZNF391 (BioGRID) [PMID 25416956].